Organism: Homo sapiens
Source: Harmonizome dataset HMDB Metabolites of Enzymes
Set type: metabolite
Association: protein-metabolite associations by manual literature curation
Measurement: association by literature curation

Genes (34):
- APOA1 (apolipoprotein A1)
- APOA4 (apolipoprotein A4)
- APOA5 (apolipoprotein A5)
- APOB (apolipoprotein B)
- APOC3 (apolipoprotein C3)
- APOE (apolipoprotein E)
- CD36 (CD36 molecule (CD36 blood group))
- CEL (carboxyl ester lipase)
- CES1 (carboxylesterase 1)
- CETP (cholesteryl ester transfer protein)
- CPT1A (carnitine palmitoyltransferase 1A)
- CPT1B (carnitine palmitoyltransferase 1B)
- CPT2 (carnitine palmitoyltransferase 2)
- DGAT1 (diacylglycerol O-acyltransferase 1)
- DGAT2 (diacylglycerol O-acyltransferase 2)
- LIPA (lipase A, lysosomal acid type)
- LIPC (lipase C, hepatic type)
- LIPE (lipase E, hormone sensitive type)
- LIPF (lipase F, gastric type)
- LIPG (lipase G, endothelial type)
- LPL (lipoprotein lipase)
- MGLL (monoglyceride lipase)
- MOGAT1 (monoacylglycerol O-acyltransferase 1)
- MOGAT2 (monoacylglycerol O-acyltransferase 2)
- MOGAT3 (monoacylglycerol O-acyltransferase 3)
- MTTP (microsomal triglyceride transfer protein)
- P4HB (prolyl 4-hydroxylase subunit beta)
- PLB1 (phospholipase B1)
- PNLIP (pancreatic lipase)
- PNLIPRP1 (pancreatic lipase related protein 1)
- PNLIPRP2 (pancreatic lipase related protein 2 (gene/pseudogene))
- PNPLA3 (patatin like domain 3, 1-acylglycerol-3-phosphate O-acyltransferase)
- PNPLA4 (patatin like domain 4, phospholipase and triacylglycerol lipase)
- SLC27A1 (solute carrier family 27 member 1)

Set: TG(22:1(13Z)/16:0/20:5(5Z,8Z,11Z,14Z,17Z))
Link: http://www.hmdb.ca/metabolites/HMDB51455
